Set: endomembrane system
Species: Saccharomyces cerevisiae
Database: YeastEnrichr library Cellular Component AutoRIF
Set type: genes linked to the term through PubMed papers that mention both

Genes (87):
ATG8, ATG9, BUL1, CCC2, CDC28, CDC42, CHC1, CLC1, CMD1, CNB1, DDI1, DFG10, DID2, DID4, DPL1, EDE1, EMP24, ENV7, ERV25, EXP1, FUS3, GET3, GLN3, GPA1, HOG1,
HSP104, HSP42, IRE1, KIN1, KIN2, KSS1, LDB16, MET18, MET4, MON2, MRS2, MSB2, MSB3, OPY2, PAH1, PEP1, PEP12, PFY1, PIK1, PMA1, PMC1, PRC1, PSG1, RAS2, RSP5,
RUP1, RVS167, SEC1, SEC15, SEC18, SEC23, SEC24, SEC31, SEC7, SEI1, SFP1, SHR5, SIS1, SLA1, SRN2, SSA2, STE11, STE5, STE50, UBI4, VAM3, VAM6, VAM7, VPH1, VPS13,
VPS15, VPS16, VPS21, VPS33, VPS34, VPS8, VRG4, YCK3, YJL175W, YKT6, YPS1, YPT7
